Relations of Homo sapiens LRRC37BP1 in MSigDB transcription factor motif sets, through Pathway Commons

LRRC37BP1 has its expression controlled by IRF1; NR3C1.